GO term: channel activator activity
Species: Schizosaccharomyces pombe
Database: Gene Ontology annotations
Description: Direct interaction with a channel (binding or modification), resulting in its opening. A channel catalyzes energy-independent facilitated diffusion, mediated by passage of a solute through a transmembrane aqueous pore or channel.
Identifier: GO:0099103
Synonyms: channel gating activity
Parent terms: is a channel regulator activity; is a transporter activator activity
Aspect: molecular function
Evidence codes: EXP inferred from experiment

Genes annotated directly (1):
- yam8 (plasma membrane stretch-activated calcium ion channel Yam8): enables, EXP PMID:21811607
